GO term: Ral protein signal transduction
Species: Xenopus tropicalis
Database: Gene Ontology annotations
Description: An intracellular signaling cassette in which a small monomeric GTPase of the RaI subfamily relays a signal.
Identifier: GO:0032484
Parent terms: is a small GTPase-mediated signal transduction
Aspect: biological process
Evidence codes: IBA biological aspect of ancestor

Genes annotated directly: involved in, IBA (4):
- nkiras1 (NFKB inhibitor interacting Ras-like 1)
- nkiras2 (NFKB inhibitor interacting Ras like 2)
- ralgapa2 (Ral GTPase activating protein, alpha subunit 2 (catalytic))
- ralgapb (Ral GTPase activating protein, beta subunit (non-catalytic))
